Streptomyces griseoviridis: curated Gene Ontology annotations
Source: UniProt-GOA
Evidence codes: IDA direct assay

2-oxoglutarate-dependent dioxygenase activity (molecular function, GO:0016706)
- R9UTQ8 (L-proline trans-4-hydroxylase): enables, IDA PMID:6324794; enables, IDA PMID:8546682

iron ion binding (molecular function, GO:0005506)
- R9UTQ8: enables, IDA PMID:6324794; enables, IDA PMID:8546682

antibiotic metabolic process (biological process, GO:0016999)
- R9UTQ8: involved in, IDA PMID:8546682
